DROSHA (drosha ribonuclease III)
Homo sapiens, GTRD 20.06

Method: at least one ChIP-seq meta-cluster of the factor in the promoter, -1000 to +100 bp from the transcription start site

Bound genes (74):
MALAT1, DNAJB4, DNAJC25, MT-RNR2, TMEM250, ABHD5, EGR1, SSR4P1, PMPCB, PTGES2, PLEKHF2, LOC124901582, SLC38A9, ALDH1L2, KCNT1, SRRM3, BTG3, LRRC37A5P, ADARB1, MTND5P11, PIERCE1, MT-TM, MT-TQ, NSMAF, RNVU1-15,
KDM3B, AMD1, RNU5A-1, ATG4B, ARHGAP22, THAP4, MIR3190, TTC1, LSM11, MRPS2, MT-ATP6, UBALD1, TAF4, MTCO3P12, CLASP1, MT-TI, NCKAP1, AL360012.1, INTS15, MT-CO3, MT-TK, RNVU1-19, MT-ND2, CXXC1, ARHGAP4,
ANO10, WDR41, LITATS1, DNAJC25-GNG10, MT-ND1, ZNF175, RNU11, PTGES2-DT, ROR2, MT-TL1, KNSTRN, POLDIP3, LOC105372705, ENSG00000263963, AL137802.2, MT-TS1, ZC3H12A, MT-ND3, ENSG00000233396, MT-TV, MT-ATP8, BCAS4, MT-TG, LOC729732
